# smooth muscle cell, liver

Organism: Homo sapiens
Source: Human Reference Atlas ASCT+B tables
Organ: liver

Gene markers (1):
ACTA2

Protein markers (1):
- ACTA2 (actin alpha 2, smooth muscle)

Located in: hepatic artery
